positive regulation of sensory perception of pain
Canis lupus familiaris, Gene Ontology annotations

Any process that activates or increases the frequency, rate or extent of sensory perception of pain.

Identifier: GO:1904058
Synonyms: positive regulation of nociception; up regulation of nociception; up regulation of sensory perception of pain; up-regulation of nociception; up-regulation of sensory perception of pain; upregulation of nociception
Parent terms: is a positive regulation of nervous system process; is a regulation of sensory perception of pain
Regulates: positively regulates sensory perception of pain
Aspect: biological process
Evidence codes: IBA biological aspect of ancestor; IEA electronic annotation

Genes annotated directly (1):
- ATPSCKMT (ATP synthase c subunit lysine N-methyltransferase): involved in, IBA; IEA
